# FOXB1 (forkhead box B1)

Organism: Homo sapiens
Source: ChEA3 tissue library, lymphatic
Content: genes co-expressed with the factor in samples of this tissue

Co-expressed genes (300):
B4GALNT1, PGK1, GPI, TPI1, CSF2RB, RRM2, MAD2L2, ENO1, CCDC74B, RAB33A, VCF1, HMSD, JAKMIP1, LTA, PFN1, ALDOA, IL32, BAK1, ALDOC, GYG1, NPBWR1, IRF5, ASB2, TNFRSF18, LHX1,
PGAM1, RHEBL1, ETV7, ASNSP1, CCR5, ERI1, RGS6, PSMD11, PSME2, RAB27A, GDE1, B2M, SMPD4, MYO1G, PRELID1P1, RAB8A, ISOC1, FBXO6, PIM1, STAMBPL1, PSAT1P1, YARS1, PLIN2, WDR54, CYP26A1,
CTD-2616J11.11, DSCC1, TINAG, BHLHE40, ALOX5AP, RP11-307P22.1, LDHA, SURF4, TNF, AK4P1, ACTBP14, SLAMF1, TGM5, RP11-154D3.1, CRISPLD1, MTHFD2, HAVCR2, PGD, LACC1, CSTF2, RAC2, SYT11, GAPDHP64, FES, ARPC2,
GZMB, PTTG1, PSMA1, CDCA5, ID2, KCNAB2, GBP2, FEN1, CASR, NEK2P4, GZMA, EBP, CHCHD2, ACAA2, SHMT2, TFAP2D, SFXN1, MB21D2, HPRT1, CCND2, RP11-149F8.3, PKMP5, RAP1B, DMRTA2, ASF1B,
NUDT5, SASH3, AK2, SMCO4, PKM, GAPDHP74, PSTPIP2, TAP1, BRDTP1, GAPDHP15, IVNS1ABP, LINGO4, CISH, FCER1G, CKLF, DRAXIN, MARS1, MRPS6, RP11-298A10.2, NRM, PSMD14, AC254944.1, IFNG, SMIM43, LZTS1,
OSTF1, ENO1P1, CTD-2228K2.1, SLAMF7, RP11-815N9.2, SLC1A5, PSMA6, POC1B, OSM, FASLG, CASP3, MYO18B, ARID3B, POC1A, RP11-12M9.4, GAPDHP27, RNF157, USB1, RAD51, ACOT4, IL2RB, IL12RB1, TANK, KIF5A, ADGRG3,
CYTIP, PSMA5, TK1, CIAO2AP2, PACSIN1, PGDP1, CCDC74A, MAD2L1, DPP4, TUBA4A, MAPKAPK3, GAPDH, STIP1, UBE2C, GPAT3, LINC02694, MSC, CENPM, SLC35F6, AC243687.1, TXNDC17, CD274, HROB, NDFIP2, GAPDHP21,
UBE2T, TIFA, ACTG1P11, ACTG1P2, MKNK1, CD58, WARS1, OSTF1P1, GRIN1, WDR62, MYCBP, GINS2, IL26, CCR1, MIF, PSMB9, MTFR2, CTC-326K19.6, RP4-639J15.2, ANTXR2, PKMYT1, PSMA3, TXNDC12, TTF2, RNF4,
KIR2DL4, CORO1A, PSME2P2, CKAP2L, GBP5, EDC3, SERPINB8, RP11-546B8.1, FAS, HASPIN, CKLF-CMTM1, CHAC2, CETN4P, KCNK13, ACAT2, LIMK2, NOD2, RALB, NARF, SHKBP1, IL15RA, SQOR, PSMB10, SFT2D1, STIM1,
SH3BGRL3, RAN, POLE2, ACTBP9, PFN1P1, RP11-529K1.3, TOR1A, MAP3K8, C11orf98, HMHB1, ACTB, MZT1, MPP1, IRAK2, MAD2L1BP, GAPDHP32, IGHEP2, CCNA1, GAPDHP19, TMEM106C, LRR1, C4orf50, SMIM9, GPR84, GOLGA8IP,
PSMB2, KPNA2, GU182353.1, HMGN1P38, RP11-64K7.1, PSMA2, CA13, ACTBP1, PPP1CA, SHCBP1, ANP32E, VDR, GAPDHP71, RAE1, CYP27B1, PDE6D, CREM, IRF1, OXNAD1, RP11-61L23.2, RP11-603B24.1, POP4, FIBP, EXOSC3, PDE1B,
NCAM1, GALM, CCL1, RFC2, PIGS, MRPL52, LDHAP7, SKA1, ENPP6, DHPS, NDUFB3, RP11-318G8.2, GAB3, JPT1, ACTBP7, UNC119, PSMB8, ACTG1P21, RP11-436M15.1, PRELID1, DYNLT2B, NCAPH, CENPCP1, COPS3, GNG5
